protein binding (part 30 of 61)
Homo sapiens, Gene Ontology annotations

Binding to a protein.

Identifier: GO:0005515
Synonyms: protein amino acid binding
Parent terms: is a binding
Child terms with annotated genes: SNARE binding (98); opsonin binding (21); complement binding (25); farnesylated protein binding (1); G-protein alpha-subunit binding (31); fibronectin binding (29); p53 binding (71); opsin binding (5); dystroglycan binding (12); signaling receptor binding (1356); calmodulin binding (123); lamin binding (17); profilin binding (12); beta-catenin binding (105); cytoskeletal protein binding (962); transcription factor binding (592); Wnt-protein binding (31); growth factor binding (128); enzyme binding (2112); protein domain specific binding (603); cytokine binding (142); clathrin binding (47); cyclin binding (32); hemoglobin binding (9); GTP-dependent protein binding (24); beta-2-microglobulin binding (11); kininogen binding (2); heat shock protein binding (133); translation initiation factor binding (33); G-protein beta-subunit binding (24); G-protein gamma-subunit binding (2); haptoglobin binding (2); ubiquitin-like protein binding (112); copper-dependent protein binding (2); GTPase activating protein binding (12); apolipoprotein binding (18); very-low-density lipoprotein particle binding (5); inhibin binding (4); nodal binding (6); co-receptor binding (13); histone binding (172); identical protein binding (2226); X11-like protein binding (1); ATP-dependent protein binding (7); SMC family protein binding (1); laminin binding (25); proteoglycan binding (40); angiostatin binding (4); phosphatidylinositol 3-kinase binding (27); insulin binding (5); insulin receptor substrate binding (13); transmembrane transporter binding (148); S100 protein binding (14); alpha-catenin binding (11); gamma-catenin binding (12); dynein light chain binding (9); dynein heavy chain binding (14); dynein intermediate chain binding (37); TRAIL binding (5); SMAD binding (79)
Aspect: molecular function
Further genes annotated only to more specific terms: 1014
Evidence codes: IDA direct assay; IMP mutant phenotype; IPI physical interaction; ISS sequence or structural similarity; TAS traceable author statement

Genes annotated directly, continued:
- PMP2: enables, IPI with CCNDBP1 PMID:25416956; IPI with CCNDBP1 PMID:31515488
- CCR8: enables, IPI with RAMP1 (occurs in plasma membrane) PMID:39083597; IPI with RAMP2 (occurs in plasma membrane) PMID:39083597; IPI with RAMP3 (occurs in plasma membrane) PMID:39083597
- C18orf32: enables, IPI with GLP1R PMID:23864651; IPI with DERL1 PMID:29275994; IPI with AMFR PMID:29275994
- GPR19: enables, IPI with RAMP1 (occurs in plasma membrane) PMID:39083597; IPI with RAMP2 (occurs in plasma membrane) PMID:39083597
- ZBTB16: enables, IPI with UniProtKB:Q69383 PMID:10980608; IPI with LAMTOR5 PMID:16169070; IPI with LDOC1 PMID:16189514; IPI with TRIM27 PMID:16189514; 79 more
- KDF1: enables, IPI with POU6F2 PMID:32296183; IPI with ARID5A PMID:32296183; IPI with MIPOL1 PMID:32296183
- EIF4E1B (eukaryotic translation initiation factor 4E family member 1B): enables, IPI with EIF4EBP1 PMID:32296183; IPI with EIF4EBP1 PMID:33961781
- ITLN1: enables, IPI with TMEM207 PMID:26819645
- CYFIP1: enables, IPI with FMR1 PMID:11438699; IPI with NCKAP1 PMID:15294869; IPI with NCKAP1 PMID:15296760; IPI with DPYSL2 PMID:16260607; 13 more
- SRP9: enables, IPI with SRP14 PMID:11089964; IPI with UniProtKB:P19712-PRO_0000038050 PMID:24965446; IPI with ACTN2 PMID:25910212; IPI with SRP14 (occurs in nucleus) PMID:28514442; 8 more
- SHISAL2A: enables, IPI with YIPF2 PMID:32296183; IPI with GOLT1B PMID:32296183
- RBFOX2: enables, IPI with ESR1 PMID:11875103; IPI with DAZAP2 PMID:16189514; IPI with RBPMS PMID:16189514; IPI with RHOXF2 PMID:16189514; 49 more
- OLR1: enables, IPI with TCP1 (occurs in cytoplasmic vesicle) PMID:24846140; IPI with CCT4 PMID:24846140; IPI with F5 PMID:28514442; IPI with F5 PMID:33961781; 1 more
- CLCC1: enables, IPI with PIGBOS1 PMID:31653868; IPI with PIGBOS1 (occurs in mitochondrial membrane) PMID:31653868; IPI with SPNS3 PMID:33961781; IPI with SPNS3 PMID:40355756
- UGGT1: enables, IPI with METTL23 PMID:23349634; IPI with UniProtKB:Q99IB8-PRO_0000045596 PMID:26808496
- ANGPTL5: enables, IPI with LILRB2 PMID:22660330; IPI with LILRB2 PMID:24899623
- MTHFD1: enables, IPI with UniProtKB:Q9WMX2 PMID:24169621
- CCDC116: enables, IPI with MDFI PMID:16189514; IPI with BEX3 PMID:21516116; IPI with MTUS2 PMID:21516116; IPI with BEX3 PMID:25416956; 29 more
- ZNF653: enables, IPI with MAPRE1 PMID:32296183; IPI with LONRF1 PMID:32296183; IPI with CEP76 PMID:32296183; IPI with TRIM41 PMID:32296183
- SMARCD1: enables, IPI with ESR1 PMID:12917342; IPI with PGR PMID:12917342; IPI with UniProtKB:P06536 PMID:12917342; IPI with SMARCA4 PMID:12917342; 156 more
- CALHM5: enables, IPI with CDK6 PMID:28514442; IPI with CDK6 PMID:33961781
- HDDC3: enables, IPI with NMI PMID:16189514; IPI with EXOC5 PMID:25416956; IPI with CCDC172 PMID:25416956; IPI with UniProtKB:Q0D2H9 PMID:25416956; 12 more
- NCAM1: enables, IPI with GRK2 PMID:32814053; IPI with STUB1 PMID:32814053
- SOCS2: enables, IPI with EPOR PMID:11781573; IPI with ELOC PMID:16643902; IPI with ELOC PMID:19159283; IPI with CUL5 PMID:21145461; 11 more
- AMELY: enables, IPI with HIBADH PMID:32296183
- RSL1D1: enables, IPI with RPL7A (occurs in nucleus) PMID:30021884; IPI with RBM28 (occurs in nucleus) PMID:30021884; IPI with DAXX (occurs in nucleus) PMID:30021884; IPI with RPL7A (occurs in nucleus) PMID:33961781; 4 more
- CASR: enables, IPI with TMED2 PMID:20361938
- GLCCI1: enables, IPI with TRIM41 PMID:28514442; IPI with TRIM41 PMID:33961781
- TOMM6: enables, IPI with FFAR3 PMID:32296183; IPI with CD68 PMID:32296183; IPI with SLC18A2 PMID:32296183; IPI with AQP6 PMID:32296183; 7 more
- RHBDD1 (rhomboid domain containing 1): enables, IPI with BIK PMID:18953687; IPI with STEAP3 PMID:22624035; IPI with SEC22B PMID:32296183; IPI with GYPC PMID:32296183; 12 more
- GCC2: enables, IPI with UniProtKB:P24408 PMID:16885419; IPI with CLASP2 PMID:17543864; IPI with CLASP1 PMID:17543864; IPI with STX16 PMID:18195106; 2 more
- IL12B: enables, IPI with IL12A PMID:10899108; IPI with UniProtKB:Q9EQ14 PMID:11114383; IPI with IL23A PMID:11114383; IPI with IL23A PMID:12023369; 3 more
- PDCD10: enables, IPI with STK25 PMID:16189514; IPI with STK24 PMID:16189514; IPI with STK26 PMID:17360971; IPI with STK25 PMID:17657516; 66 more
- UBE2E3: enables, IPI with RNF5 PMID:14667819; IPI with ATXN1 PMID:16713569; IPI with MID1 PMID:19549727; IPI with RNF220 PMID:19549727; 50 more
- SPRY1: enables, IPI with GEMIN4 PMID:21988832; IPI with UniProtKB:P09022 (occurs in nucleus; occurs in cytoplasm; occurs in vesicle) PMID:23088713; IPI with SPRY2 PMID:25416956; IPI with OTX1 PMID:25416956; 83 more
- TACC1: enables, IPI with YEATS4 PMID:11903063; IPI with YEATS4 (occurs in nucleus) PMID:11903063; IPI with CKAP5 PMID:11903063; IPI with SNRPG PMID:12165861; 33 more
- ANK3: enables, IPI with SMAD2 PMID:15231748; IPI with SCN5A PMID:15579534; IPI with RHBG PMID:15611082; IPI with CNGB1 PMID:19299621; 4 more
- TNRC6B: enables, IPI with AGO2 PMID:17891150; IPI with AGO1 PMID:17891150; IPI with AGO2 PMID:17932509; IPI with AGO2 PMID:19383768; 31 more
- DTX2: enables, IPI with HPCAL1 PMID:16189514; IPI with NCALD PMID:16189514; IPI with NCS1 PMID:16189514; IPI with VSNL1 PMID:16189514; 150 more
- RUNX1: enables, IPI with SPI1 PMID:10207087; IPI with ELF1 PMID:10207087; IPI with ELF4 PMID:10207087; IPI with CBFB PMID:10856244; 39 more
- CD83: enables, IPI with UniProtKB:O52302 PMID:20374249; IPI with FATE1 PMID:32296183
- HAS2 (hyaluronan synthase 2): enables, IPI with HAS3 PMID:20507985; IPI with HAS3 (occurs in Golgi apparatus; occurs in plasma membrane) PMID:25795779; IPI with HAS1 (occurs in Golgi apparatus; occurs in plasma membrane) PMID:25795779; IPI with USP4 PMID:28604766
- POU5F2: enables, IPI with KRTAP6-2 PMID:32296183
- LY86: enables, IPI with CD180 PMID:21857663; IPI with GEMIN4 PMID:32296183
- ZIK1: enables, IPI with SPRED1 PMID:32814053
- PCBP2: enables, IPI with PCBP1 PMID:16713569; IPI with SRSF3 PMID:17183366; IPI with MAVS PMID:19881509; IPI with PHF6 PMID:22720776; 2 more
- KANK2: enables, IPI with NCOA1 PMID:17476305; IPI with GOLGA2 PMID:21516116; IPI with AIFM1 PMID:22371500; IPI with EIF4E PMID:24722188; 209 more
- SLC43A2: enables, IPI with CYSRT1 PMID:32296183; IPI with NOTCH2NLC PMID:32296183; IPI with KRTAP1-1 PMID:32296183; IPI with KRTAP1-3 PMID:32296183; 1 more
- ATF6: enables, IPI with CREB3L3 PMID:16469704; IPI with UniProtKB:Q3U182 PMID:19543265; IPI with CRTC2 PMID:19543265; IPI with XBP1 PMID:20102225; 4 more
- STX1A: enables, IPI with SEPTIN2 PMID:10321247; IPI with SEPTIN5 PMID:10321247; IPI with VAMP2 PMID:10481273; IPI with SNAP25 PMID:12730201; 124 more
- TM2D3: enables, IPI with NOTCH1 PMID:38016980
- FKRP: enables, IPI with FKTN PMID:27601598; IPI with FKTN, RXYLT1 PMID:29477842
- H3-3A: enables, IPI with UniProtKB:Q9VK33 PMID:19494831; IPI with CBX5 PMID:19834512; IPI with DNMT3A PMID:19834512; IPI with UniProtKB:Q61687 PMID:20110566; 26 more
- UQCR10: enables, IPI with UniProtKB:P0DP99 PMID:35101990
- CFAP263: enables, IPI with HAP1 PMID:25074808; IPI with PCM1 PMID:25074808; IPI with HSF2BP PMID:32296183
- C5orf24: enables, IPI with EFEMP2 PMID:25416956; IPI with PIAS2 PMID:32296183
- SLC7A10 (solute carrier family 7 member 10): enables, IPI with APPBP2 PMID:32296183
- PTPRU: enables, IPI with KIT PMID:10397721; IPI with AP3B1 PMID:17622474; IPI with SNX3 PMID:17622474
- MAP2K2: enables, IPI with RAF1 PMID:11909642; IPI with ARAF PMID:11909642; IPI with KSR1 PMID:11909642; IPI with BRAF PMID:17979178; 68 more
- ORC6: enables, IPI with ORC4 PMID:15232106; IPI with ORC3 (occurs in nucleus) PMID:15232106; IPI with ORC3 (occurs in nucleus) PMID:17716973; IPI with ORC4 PMID:18234858; 6 more
- HIBADH: enables, IPI with C2CD2L PMID:32296183; IPI with GOSR2 PMID:32296183; IPI with PRAF2 PMID:32296183; IPI with SEC22B PMID:32296183; 33 more
- ASB8: enables, IPI with VHL PMID:32814053
- POLDIP3: enables, IPI with EIF4A3 PMID:18423201; IPI with NCBP1 PMID:18423201; IPI with THOC2 PMID:22928037; IPI with UBR1 PMID:33961781
- TNNI1: enables, IPI with TNNC1 PMID:21988832; IPI with PNMA1 PMID:25416956; IPI with MDFI PMID:25416956; IPI with POLR1C PMID:32296183; 38 more
- CCDC12: enables, IPI with ATG5 PMID:20562859; IPI with CRNKL1 PMID:22365833; IPI with ATG5 PMID:32296183; IPI with CRNKL1 PMID:33961781; 1 more
- CCT8: enables, IPI with PACRG PMID:14532270; IPI with TCP1 (occurs in nucleus) PMID:16085932; IPI with HTT PMID:17500595; IPI with WRAP53 PMID:25467444; 12 more
- SF3B2 (splicing factor 3b subunit 2): enables, IPI with SF3B4 PMID:16189514; IPI with SF3A2 PMID:17332742; IPI with CSNK2A1 PMID:22113938; IPI with RNF113A PMID:22365833; 31 more
- SACK1H: enables, IPI with CSNK1A1 (occurs in nucleus; occurs in cytoplasm) PMID:23455922; IPI with UNC45A PMID:25036637; IPI with CSNK1A1 (occurs in nucleus; occurs in cytoplasm) PMID:26496610; IPI with CSNK1A1 (occurs in nucleus; occurs in cytoplasm) PMID:29789297; 5 more
- WNK4: enables, IPI with OXSR1 PMID:17721439; IPI with KLHL3 PMID:23453970; IPI with KLHL3 PMID:23576762; IPI with OXSR1 PMID:35044719; 1 more
- FEZ1: enables, IPI with NEK1 PMID:14690447; IPI with HTT PMID:15383276; IPI with CEP126 PMID:15383276; IPI with TXNDC9 PMID:16169070; 8 more
- ARHGDIG: enables, IPI with UniProtKB:Q96L14 PMID:25416956; IPI with KXD1 PMID:25416956; IPI with BICRAL PMID:32296183; IPI with MED10 PMID:32296183; 1 more
- ITSN2: enables, IPI with UniProtKB:Q9WNA9 PMID:17696407; IPI with EGFR PMID:24658140; IPI with EGFR PMID:31980649; IPI with EPS15L1 PMID:33961781; 2 more
- TNFSF10: enables, IPI with TNFRSF10B PMID:10549288; IPI with TNFRSF10A PMID:19427028; IPI with TNFRSF10B PMID:19427028; IPI with CUL3 PMID:19427028; 14 more
- RSU1: enables, IPI with LIMS1 PMID:20926685; IPI with LIMS1 PMID:23414517; IPI with LIMS1 PMID:25416956; IPI with LIMS1 PMID:28514442; 2 more
- KCNMB2: enables, IPI with WFS1 PMID:32814053; IPI with HTT PMID:32814053
- PDPN: enables, IPI with EZR, MSN PMID:17046996; IPI with CLEC1B PMID:17616532; IPI with CLEC1B PMID:18215137; IPI with CD9 PMID:18541721; 4 more
- PAM: enables, IPI with RASSF9 PMID:9837933
- LACTB2: enables, IPI with SIAH1 PMID:25416956
- MSTN: enables, IPI with WFIKKN2 (occurs in blood serum) PMID:12595574; IPI with FURIN PMID:23829672; IPI with BMP1 PMID:23829672; IPI with ACVR2B PMID:23829672; 5 more
- UCN3: enables, IPI with CRHR2 PMID:20966082
- MAGEA4: enables, IPI with PSMD10 PMID:12525503; IPI with ZBTB17 (occurs in nucleus) PMID:14739298; IPI with UQCRB PMID:16189514; IPI with TRIM69 PMID:16189514; 34 more
- RASSF1: enables, IPI with HRAS PMID:11857081; IPI with MAP1S PMID:12762840; IPI with STK4 PMID:14729613; IPI with STK3 PMID:14729613; 43 more
- IPO4: enables, IPI with UniProtKB:P27958-PRO_0000037576 PMID:17616579; IPI with CEBPD PMID:20805509; IPI with XPO1 PMID:22022502; IPI with UniProtKB:Q8BK64 PMID:22022502; 4 more
- CHCHD3: enables, IPI with CCDC85B PMID:16189514; IPI with PPP1CA PMID:19389623; IPI with IMMT PMID:21081504; IPI with SAMM50 PMID:21081504; 45 more
- DTX1: enables, IPI with UBC PMID:17028573; IPI with UniProtKB:Q9DCH4 PMID:21124883; IPI with PRKAR1A PMID:32296183; IPI with NOTCH4 PMID:7671825
- RCN2 (reticulocalbin 2): enables, IPI with GABARAPL2 PMID:20562859; IPI with GABARAPL1 PMID:20562859; IPI with GABARAPL2 PMID:21900206; IPI with LIMK2 PMID:25852190; 28 more
- USP34: enables, IPI with AXIN1 PMID:21383061; IPI with AXIN2 PMID:21383061
- FAR1 (fatty acyl-CoA reductase 1): enables, IPI with KLF11 PMID:32814053; IPI with BAG6 PMID:32814053; IPI with COL26A1 PMID:32814053
- PRSS3: enables, IPI with SPINK1 PMID:14507909; IPI with A2M PMID:6698368
- SLC35E4 (solute carrier family 35 member E4): enables, IPI with GPR42 PMID:32296183; IPI with MUC1 PMID:32296183; IPI with CNR2 PMID:32296183; IPI with AQP6 PMID:32296183; 11 more
- TMED5 (transmembrane p24 trafficking protein 5): enables, IPI with PRMT6 PMID:23455924; IPI with CXCL9 PMID:32296183
- TECR: enables, IPI with HACD2 (occurs in nucleus) PMID:25416956; IPI with HACD2 (occurs in nucleus) PMID:30021884; IPI with HACD1 PMID:32296183; IPI with GET1 PMID:32296183; 26 more
- GNPTAB: enables, IPI with ZNF250 PMID:25416956; IPI with PSMA1 PMID:25416956; IPI with FAM90A1 PMID:25416956; IPI with AEN PMID:25416956; 6 more
- ACSS2: enables, IPI with TFEB PMID:28552616; IPI with PRKAA2 PMID:28552616
- ROS1: enables, IPI with PTPN1 PMID:17416557; IPI with PTPN6 PMID:17416557; IPI with NELL2 PMID:32499443
- MACIR: enables, IPI with UNC119B PMID:22085962; IPI with UNC119 PMID:22085962; IPI with TRAF1 PMID:25416956; IPI with PNMA1 PMID:25416956; 8 more
- MSN: enables, IPI with UniProtKB:Q9EP53 PMID:10806479; IPI with NHERF1 (occurs in microvillus; occurs in ruffle membrane; occurs in filopodium) PMID:15020681; IPI with UniProtKB:P97820 PMID:16938849; IPI with PDPN PMID:17046996; 20 more
- CD47: enables, IPI with SIRPG PMID:15383453; IPI with FAS PMID:15917238; IPI with SIRPA PMID:17070842; IPI with THBS1 PMID:19004835; 13 more
- GSTZ1: enables, IPI with NCK1 PMID:17474147; IPI with QARS1 PMID:32296183; IPI with TRAF2 PMID:32296183; IPI with PLEKHG4 PMID:32296183; 4 more
- TSSK1B: enables, IPI with HSP90AB1 PMID:22939624; IPI with EFS PMID:25416956; IPI with FOXN1 PMID:32296183; IPI with EFS PMID:32296183; 6 more
- RALYL: enables, IPI with HNRNPC PMID:16189514; IPI with RBM41 PMID:16189514; IPI with THAP1 PMID:16189514; IPI with HNRNPC PMID:19447967; 15 more
- FAP: enables, IPI with DPP4 PMID:16651416; IPI with GCG PMID:21314817; IPI with VIP PMID:21314817
- ARHGEF1: enables, IPI with GNA13 PMID:12681510; IPI with GNA13 PMID:20300064; IPI with UniProtKB:Q7DB74 PMID:20300064; IPI with TCF4 PMID:25416956
- NEB: enables, IPI with SOS1 PMID:12482578; IPI with MYPN PMID:12482578; IPI with TTN PMID:12482578; IPI with TTN PMID:16902413; 30 more
- AMMECR1: enables, IPI with UniProtKB:O70239 PMID:21304492; IPI with LRP6 PMID:21304492; IPI with UniProtKB:Q6NRT0 PMID:21304492; IPI with CALCOCO2 PMID:25416956; 18 more
- LRRFIP2: enables, IPI with FLII PMID:10366446; IPI with DVL3 PMID:15677333; IPI with ATPAF2 PMID:25416956; IPI with ATPAF2 PMID:25910212; 2 more
- IL20RB: enables, IPI with IL20 PMID:22802649; IPI with IL19 PMID:22802649; IPI with MAL PMID:32296183
- SCGB1C2: enables, IPI with ASPH PMID:32296183
- PLEKHB1: enables, IPI with ZDHHC17 PMID:24705354; IPI with RAP1GDS1 PMID:25416956; IPI with SH2D2A PMID:25814554; IPI with VENTX PMID:32296183; 10 more
- ASPSCR1: enables, IPI with VCP PMID:18775313; IPI with VCP PMID:21900206; IPI with VCP, METTL22 PMID:23349634; IPI with VCPKMT PMID:23349634; 18 more
- PBDC1 (polysaccharide biosynthesis domain containing 1): enables, IPI with CFTR PMID:35156780
- CDC26: enables, IPI with CDC16 PMID:19668213; IPI with CDC16 PMID:20360068; IPI with CDC16 PMID:21988832; IPI with CDC16 PMID:25416956; 7 more
- CDYL2: enables, IPI with HINFP PMID:17577209; IPI with PRMT5 PMID:23455924; IPI with HSF2BP PMID:32296183; IPI with SPANXN2 PMID:32296183; 4 more
- PLA2G12A: enables, IPI with WFS1 PMID:32814053; IPI with GRN PMID:32814053
- POMC: enables, IPI with HSF2BP PMID:32296183; IPI with SUOX PMID:32296183; IPI with ESRRG PMID:32296183; IPI with MKRN3 PMID:32296183; 12 more
- CTH: enables, IPI with PTPN1 PMID:22169477; IPI with RECK PMID:25416956; IPI with NTAQ1 PMID:25416956; IPI with GUCD1 PMID:25416956; 2 more
- RUMY4: enables, IPI with ZNF19 PMID:32296183; IPI with GOLGA7 PMID:32296183; IPI with NTAQ1 PMID:32296183
- GPR31: enables, IPI with KRAS PMID:28619714; IPI with KRAS (occurs in endomembrane system; occurs in plasma membrane) PMID:28619714; IPI with RAMP1 (occurs in plasma membrane) PMID:39083597; IPI with RAMP2 (occurs in plasma membrane) PMID:39083597; 1 more
- SELE: enables, IPI with PODXL2 PMID:18606703; IPI with CD44 PMID:19889975; IPI with WFS1 PMID:32814053; IPI with ATXN3 PMID:32814053; 2 more
- TFRC: enables, IPI with HFE PMID:10638746; IPI with TF PMID:14691533; IPI with HFE PMID:14691533; IPI with HFE PMID:15965644; 42 more
- EIF2B4: enables, IPI with EIF2B2 PMID:15060152; IPI with EIF2B5 PMID:15060152; IPI with EIF2B2 PMID:25416956; IPI with EIF2B2 PMID:25910212; 13 more
- MST1: enables, IPI with MST1R PMID:22087277; IPI with STK11 PMID:24362629; IPI with MST1R PMID:25193665; IPI with SFT2D1 PMID:32296183
- TAF3: enables, IPI with TBP PMID:11438666; IPI with TAF10 PMID:11438666; IPI with TAF13 PMID:11438666; IPI with TAF12 PMID:11438666; 5 more
- GNG10: enables, IPI with KRT38 PMID:25416956; IPI with TCF4 PMID:25416956; IPI with KRT31 PMID:25416956; IPI with KRT38 PMID:29892012; 3 more
- ARHGEF28: enables, IPI with UniProtKB:P78358 PMID:32296183; IPI with CALR PMID:32814053; IPI with DLST PMID:32814053; IPI with NEK7 PMID:32814053
- OPN4: enables, IPI with UBQLN2 PMID:32296183
- WASHC5: enables, IPI with SNX1 PMID:20923837; IPI with VPS35 PMID:23331060; IPI with PI4K2A PMID:23676666; IPI with DNAJC13 PMID:24643499
- RPL7L1: enables, IPI with RPL7A (occurs in nucleus) PMID:30021884; IPI with CCNDBP1 PMID:32296183; IPI with RPL7A (occurs in nucleus) PMID:33961781; IPI with RPL7A (occurs in nucleus) PMID:34819669
- DPP4: enables, IPI with ADA PMID:14684150; IPI with CAV1 PMID:17287217; IPI with CARD11 PMID:17287217; IPI with GPC3 PMID:17549790; 24 more
- ARMC5: enables, IPI with RPN2 PMID:28169274; IPI with POLR2A PMID:28169274; IPI with KIF11 PMID:28169274; IPI with DAPK1 PMID:28169274; 22 more
- ZNF773: enables, IPI with TRIM41 PMID:32296183; IPI with TLK1 PMID:32296183
- PAAF1: enables, IPI with PSMC5 PMID:19490896; IPI with PSMC5 PMID:33961781; IPI with PSMC5 PMID:35271311
- OVOL1: enables, IPI with SUFU PMID:28514442; IPI with LMNB2 PMID:32296183; IPI with FAM90A1 PMID:32296183; IPI with SUFU PMID:33961781
- NUP214: enables, IPI with NXF3 PMID:11545741; IPI with XPO5 PMID:11777942; IPI with ZFP36 PMID:14766228; IPI with DDX19B PMID:19208808; 6 more
- SUMO3: enables, IPI with SART1 PMID:17000644; IPI with SP100 PMID:17000644; IPI with SENP2 PMID:17099700; IPI with USP25 PMID:18538659; 17 more
- PGCKA1: enables, IPI with EIF3E PMID:25416956; IPI with PDCD10 PMID:25416956; IPI with PDCD10 PMID:28514442; IPI with EIF3E PMID:31515488; 6 more
- TAF1C: enables, IPI with RRN3 PMID:11250903; IPI with TBP PMID:17268553; IPI with TAF12 PMID:17268553; IPI with TBP PMID:17318177; 4 more
- TMEM190: enables, IPI with KRTAP2-3 PMID:25416956; IPI with CD69 PMID:25416956; IPI with LDLRAD1 PMID:25416956; IPI with LDLRAD1 PMID:31515488; 11 more
- CD79B: enables, IPI with SGTA PMID:25416956; IPI with SGTA PMID:25910212; IPI with SGTB PMID:32296183; IPI with BRAF PMID:35512704
- MAP7D2: enables, IPI with MPDZ PMID:36115835; IPI with APBA1 PMID:36115835; IPI with TJP1 PMID:36115835; IPI with DLG1 PMID:36115835; 16 more
- PREX2: enables, IPI with SLC15A5 PMID:36115835; IPI with ABCC4 PMID:36115835; IPI with FZD7 PMID:36115835; IPI with KCNA5 PMID:36115835; 20 more
- ASZ1 (ankyrin repeat, SAM and basic leucine zipper domain containing 1): enables, IPI with TMEM218 PMID:32296183; IPI with SMIM1 PMID:32296183; IPI with TNFRSF10C PMID:32296183; IPI with BET1 PMID:32296183; 7 more
- LMNB2 (lamin B2): enables, IPI with LMNA (occurs in nucleus) PMID:24981860; IPI with LMNB1 (occurs in nucleus) PMID:26524528; IPI with LMNA (occurs in nucleus) PMID:29568061; IPI with LMNA (occurs in nucleus) PMID:30021884; 31 more
- TGM2: enables, IPI with AKAP13 (occurs in perinuclear region of cytoplasm) PMID:16301118; IPI with RELA (occurs in nucleus; occurs in cytoplasm) PMID:16951195; IPI with APP PMID:19542224; IPI with COL18A1 PMID:19542224; 29 more
- ZNF276 (zinc finger protein 276): enables, IPI with ZBTB8A PMID:16189514; IPI with ATXN1 PMID:16713569; IPI with ZBTB8A PMID:25416956; IPI with GCC1 PMID:25416956; 12 more
- CDHR5 (cadherin related family member 5): enables, IPI with MYO7B PMID:24725409; IPI with CDHR2 PMID:24725409; IPI with USH1C PMID:24725409
- KPNA2: enables, IPI with KPNB1 PMID:10353244; IPI with KPNB1 PMID:10523667; IPI with ARL4A PMID:10980193; IPI with KPNB1 PMID:11024021; 85 more
- ATG3: enables, IPI with ATG12 PMID:11825910; IPI with GABARAPL2 PMID:11825910; IPI with MAP1LC3A PMID:12890687; IPI with MAP1LC3B PMID:15355958; 24 more
- LINC02913: enables, IPI with PDE9A PMID:25416956; IPI with PSMA3 PMID:25416956; IPI with PSMG3 PMID:28514442; IPI with PSMG3 PMID:33961781
- NRP2: enables, IPI with UniProtKB:P97953-1 PMID:25752543
- IFT122: enables, IPI with UniProtKB:Q9Q2G4 PMID:22190034; IPI with WDR19 PMID:27173435; IPI with WDR19 PMID:27932497; IPI with WDR19 PMID:28514442; 4 more
- PKP2: enables, IPI with KRT18 PMID:10852826; IPI with KRT8 PMID:10852826; IPI with VIM PMID:10852826; IPI with KRT5 PMID:10852826; 45 more
- BAZ1B (bromodomain adjacent to zinc finger domain 1B): enables, IPI with SMARCA5 (occurs in nucleus) PMID:11980720; IPI with SMARCA5 PMID:15543136; IPI with PCNA PMID:15543136; IPI with SMARCA5 (occurs in nucleus) PMID:16514417; 8 more
- FAS: enables, IPI with PTPN13 PMID:10918185; IPI with DAXX PMID:11003656; IPI with DAXX PMID:11495919; IPI with UniProtKB:P12815 PMID:11606059; 43 more
- CABP5: enables, IPI with TCF4 PMID:25416956; IPI with REL PMID:25416956; IPI with INCA1 PMID:25416956; IPI with CEP76 PMID:25416956; 43 more
- KRT6C (keratin 6C): enables, IPI with KRT13 PMID:25416956; IPI with KRT38 PMID:25416956; IPI with KRT15 PMID:25416956; IPI with GOLGA2 PMID:25416956; 25 more
- REP15: enables, IPI with RAB15 PMID:16195351; IPI with EVI5 PMID:32296183; IPI with GNG11 PMID:32296183; IPI with UniProtKB:Q15695 PMID:32296183; 3 more
- F2R: enables, IPI with PROCR PMID:17299037; IPI with CAV1 PMID:17848177; IPI with UniProtKB:D4ADZ2 PMID:20164183; IPI with UniProtKB:Q8BR07 PMID:20164183; 7 more
- TRPM7: enables, IPI with TRPM6 PMID:16636202
- PLEKHG4: enables, IPI with MDFI PMID:25416956; IPI with VPS37C PMID:32296183; IPI with GSTZ1 PMID:32296183; IPI with GCM2 PMID:32296183; 69 more
- ZSCAN12: enables, IPI with TFIP11 PMID:21516116; IPI with MTUS2 PMID:25416956; IPI with CEP70 PMID:25416956; IPI with ZNF473 PMID:25416956; 23 more
- NACAD: enables, IPI with GRN PMID:32814053; IPI with HTT PMID:32814053; IPI with ERCC8 PMID:32814053
- SDCBP (syndecan binding protein): enables, IPI with IL5RA PMID:12842047; IPI with EIF5A PMID:15371445; IPI with FZD7 (occurs in plasma membrane) PMID:18256285; IPI with SRC PMID:18832467; 401 more
- CHM: enables, IPI with RABGGTA PMID:21905166; IPI with RABGGTA PMID:28514442; IPI with RABGGTA PMID:33961781; IPI with RABGGTA PMID:35271311; 1 more
- TMEM86A: enables, IPI with PGRMC2 PMID:32296183; IPI with TMPRSS2 PMID:32296183; IPI with FFAR2 PMID:32296183; IPI with TYROBP PMID:32296183; 41 more
- SMG8: enables, IPI with SMG1 PMID:19417104; IPI with SMG9 PMID:19417104; IPI with SMG9 PMID:20817927; IPI with SMG9 PMID:26496610; 3 more
- NRAS: enables, IPI with RAF1 PMID:18641128; IPI with RAF1 PMID:20080631; IPI with RAF1 PMID:21478863; IPI with BRAF PMID:21478863; 23 more
- SHB: enables, IPI with ABL1 PMID:17112510; IPI with MET PMID:24728074; IPI with KIT PMID:24728074
- IPMK (inositol polyphosphate multikinase): enables, IPI with HSF2BP PMID:32296183
- FOXD4L1: enables, IPI with CYSRT1 PMID:32296183; IPI with HGS PMID:32296183; IPI with KRT34 PMID:32296183; IPI with BAG3 PMID:32296183; 20 more
- MED28: enables, IPI with LCK PMID:10656681; IPI with MED29 (occurs in mediator complex) PMID:15175163; IPI with NF2 PMID:15467741; IPI with GRB2 PMID:15467741; 44 more
- GOLGA6L2: enables, IPI with KRT40 PMID:25416956; IPI with CBY2 PMID:25416956; IPI with MAGEB4 PMID:32296183; IPI with KRT33B PMID:32296183; 3 more
- SNRPA (small nuclear ribonucleoprotein polypeptide A): enables, IPI with SNRPA PMID:10688667; IPI with TIA1 (occurs in nucleus) PMID:12486009; IPI with CD2BP2 PMID:15105431; IPI with PTBP1 PMID:16189514; 74 more
- IL4R: enables, IPI with IL4 PMID:10219247; IPI with IL4 PMID:18243101; IPI with IL4 PMID:23597562; IPI with IL4 PMID:8266078; 3 more
- KCTD10: enables, IPI with KCTD13 PMID:19615732; IPI with CUL3 PMID:21145461; IPI with CUL3 PMID:32296183; IPI with TNFAIP1 PMID:32296183; 10 more
- KSR2: enables, IPI with UniProtKB:P29678 PMID:21441910; IPI with HSP90AA1 PMID:25036637; IPI with FKBP5 PMID:25036637; IPI with CDC37 PMID:25036637; 8 more
- TCIRG1: enables, IPI with TLX3 PMID:32296183; IPI with POGZ PMID:32296183
- ZXDB: enables, IPI with EIF4A3 PMID:32296183; IPI with ZGPAT PMID:32296183; IPI with USP20 PMID:32296183
- PLVAP: enables, IPI with VIM PMID:19420356
- RMDN2: enables, IPI with VAPB PMID:25416956; IPI with AGTRAP PMID:25416956; IPI with CMTM5 PMID:25416956; IPI with VAPB PMID:28514442; 20 more
- CLEC17A: enables, IPI with TMEM218 PMID:32296183; IPI with UPK2 PMID:32296183; IPI with NCK2 PMID:32296183; IPI with ASGR2 PMID:32296183; 17 more
- CCDC136: enables, IPI with BARD1 PMID:25416956; IPI with PSMD9 PMID:25416956; IPI with CDK2AP1 PMID:25416956; IPI with MAGEB4 PMID:25416956; 49 more
- SNX20: enables, IPI with KLHL12 PMID:16189514; IPI with SELPLG (occurs in endosome) PMID:18196517; IPI with ALAS1 PMID:25416956; IPI with MAGEA11 PMID:25416956; 14 more
- PYDC5: enables, IPI with AIM2, IFI16 PMID:24531343; IPI with NLRP3 PMID:24531343
- LYG2: enables, IPI with TEPSIN PMID:32296183
- SLC39A2: enables, IPI with GPR42 PMID:32296183; IPI with FZD7 PMID:32296183; IPI with UPK1B PMID:32296183; IPI with VAMP5 PMID:32296183; 47 more
- SLC17A8: enables, IPI with TMEM120B PMID:32296183; IPI with CYP4F2 PMID:32296183; IPI with YIPF6 PMID:32296183
- CRYGD: enables, IPI with UniProtKB:P23927 PMID:22289178; IPI with UniProtKB:P24623 PMID:22289178; IPI with CRYAA PMID:8943244
- HMOX2: enables, IPI with KCNMA1 PMID:15528406; IPI with GET1 PMID:32296183; IPI with MGST3 PMID:32296183; IPI with SGPL1 PMID:32296183; 54 more
- LHX5: enables, IPI with UniProtKB:A0A6Q8PF08 PMID:32814053; IPI with UniProtKB:G5E9A7 PMID:32814053; IPI with HIP1 PMID:32814053; IPI with PRPF40A PMID:32814053; 21 more
- COPS7A: enables, IPI with COPS3 PMID:20399188; IPI with COPS3 PMID:24421388; IPI with COPS3 PMID:25043011; IPI with COPS3 PMID:26496610; 4 more
- ARRDC1: enables, IPI with ARRDC1 PMID:22315426; IPI with TSG101 PMID:22315426; IPI with WWP2 PMID:23236378; IPI with ITCH PMID:23236378; 21 more
- PLPP1: enables, IPI with GPR42 PMID:32296183; IPI with SSMEM1 PMID:32296183; IPI with APP PMID:32814053; IPI with PRKACA PMID:32814053; 5 more
- TCN1: enables, IPI with JPH3 PMID:32814053
- PMS1: enables, IPI with MLH1 PMID:11292842; IPI with MLH1 PMID:25502805; IPI with DYNLT3 PMID:32296183; IPI with MLH1 PMID:33961781; 2 more
- HBB: enables, IPI with UniProtKB:P69905 PMID:10390349; IPI with UniProtKB:P69905 PMID:10930828; IPI with HBZ PMID:11159543; IPI with UniProtKB:P69905 PMID:11724557; 20 more
- POLR1G: enables, IPI with UBTF PMID:16809778; IPI with POLR1E PMID:16809778
- PDCD2: enables, IPI with PRKN PMID:19146857; IPI with RPS2 PMID:28514442; IPI with TBC1D21 PMID:32296183; IPI with CYC1 PMID:32814053; 5 more
- CTNNAL1: enables, IPI with DTNB PMID:21115837; IPI with DMD PMID:21115837; IPI with PLCB2 PMID:21115837; IPI with DTNA PMID:21115837; 15 more
- HPF1: enables, IPI with PARP1 PMID:27067600; IPI with PARP2 PMID:27067600; IPI with PARP1 PMID:28190768; IPI with PARP2 PMID:28190768; 3 more
- ZNF202: enables, IPI with SCAND1 PMID:20211142; IPI with KRT40 PMID:25416956; IPI with SCAND1 PMID:28514442; IPI with ZNF250 PMID:32296183; 18 more
- TAS2R41 (taste 2 receptor member 41): enables, IPI with DESI1 PMID:32296183
- SEC24B: enables, IPI with SEC23A PMID:10075675; IPI with RNF139 PMID:19706601; IPI with CNIH4 PMID:24405750; IPI with DLG1, SEC23A, UniProtKB:Q8XAJ5 PMID:27018634; 2 more
- RPH3AL: enables, IPI with MID2 PMID:25416956; IPI with RAB27B PMID:32296183; IPI with PRKAB2 PMID:32296183; IPI with KHDRBS3 PMID:32296183; 9 more
- FOXD4L4: enables, IPI with MAPRE3 PMID:32296183
- NIF3L1: enables, IPI with THOC7 PMID:12951069; IPI with UniProtKB:Q7TMY4 PMID:12951069; IPI with DHPS PMID:16189514; IPI with TRIP13 PMID:16189514; 70 more
- TYR: enables, IPI with AP1G1 PMID:16162817; IPI with AP3S1 PMID:16162817; IPI with GPR143 (occurs in perinuclear region of cytoplasm) PMID:27720922; IPI with DCT PMID:28842328; 4 more
- TAS2R8: enables, IPI with NHERF4 PMID:32296183
- SLC17A1: enables, IPI with GRID2IP PMID:36115835; IPI with MPDZ PMID:36115835; IPI with DLG4 PMID:36115835; IPI with APBA1 PMID:36115835; 17 more
- SH3RF3: enables, IPI with PAK2 PMID:16374509; IPI with RAC1 PMID:20696164
- UBE2Q2: enables, IPI with HSPB1 PMID:32814053; IPI with GNB2 PMID:32814053
- AKR1C3: enables, IPI with AKR1C4 PMID:28514442; IPI with AKR1C4 PMID:33961781
- ZFC3H1: enables, IPI with MYB PMID:20195357; IPI with APP PMID:26496610; IPI with PABPC1 PMID:27871484; IPI with MTREX PMID:27871484; 8 more
- ZDHHC23: enables, IPI with GLIS1 PMID:32296183
- PRPH: enables, IPI with VIM PMID:21900206; IPI with FCHO1 PMID:32296183; IPI with PIAS2 PMID:32296183; IPI with LCA5L PMID:32296183; 76 more
- MBLAC1: enables, IPI with H1-7 PMID:28514442; IPI with H1-7 PMID:33961781
- CEP152: enables, IPI with PLK4 PMID:20852615; IPI with CPAP PMID:20852615; IPI with PLK4 PMID:21059844; IPI with PLK4 (occurs in centriole) PMID:21059844; 10 more
- HLA-E (major histocompatibility complex, class I, E): enables, IPI with KLRD1 PMID:18083576; IPI with HLA-F PMID:20483783; IPI with HLA-F PMID:33961781; IPI with B2M PMID:9427624; 1 more
- CCDC88C (coiled-coil and HOOK domain protein 88C): enables, IPI with DVL1 PMID:26126266
- PRRT2: enables, IPI with AQP6 PMID:32296183; IPI with SLC10A6 PMID:32296183; IPI with SLC71A2 PMID:32296183; IPI with SMIM5 PMID:32296183; 2 more
- CELA2B: enables, IPI with CALCOCO2 PMID:32296183; IPI with ZDHHC15 PMID:32296183; IPI with KRTAP3-1 PMID:32296183
- TNIP2: enables, IPI with STK11 PMID:12595760; IPI with STK11 PMID:12753905; IPI with IKBKG (occurs in cytoplasm) PMID:14653779; IPI with MAP3K8 PMID:14743216; 14 more
- TERT: enables, IPI with PINX1 (part of negative regulation of telomere maintenance via telomerase) PMID:11701125; IPI with XRCC6 PMID:12377759; IPI with XRCC5 PMID:12377759; IPI with SMG6 PMID:12699629; 26 more
- SNRNP200: enables, IPI with SART1 PMID:16723661; IPI with PRPF6 PMID:16723661; IPI with EFTUD2 PMID:16723661; IPI with PRPF8 (occurs in U5 snRNP) PMID:16723661; 23 more
- ZNF628: enables, IPI with GOLGA6L9 PMID:32296183; IPI with EXOC8 PMID:32296183; IPI with MIEF2 PMID:32296183
- HSD17B13: enables, IPI with TSPAN10 PMID:28514442; IPI with MGLL PMID:32296183; IPI with SMIM1 PMID:32296183; IPI with UBXN8 PMID:32296183; 114 more
- CASP8AP2: enables, IPI with UniProtKB:Q61026 PMID:12477726; IPI with NCOA3 PMID:15698540; IPI with SP100 PMID:17245429; IPI with CASP8 PMID:17245429; 2 more
- OTOP3: enables, IPI with COMT PMID:32296183; IPI with SLC10A1 PMID:32296183; IPI with EBP PMID:32296183; IPI with ZFYVE27 PMID:32296183; 3 more
- SPOP: enables, IPI with MYD88 PMID:16189514; IPI with DAXX PMID:21573799; IPI with CUL3 PMID:21577200; IPI with NCOA3 PMID:21577200; 36 more
